PDZD11 (Homo sapiens): relations recorded in curated interaction databases

PDZD11 interacts with ARHGEF2 (BioGRID) [PMID 29089450]; ATP2B2 (BIND/HPRD) [PMID 12763866]; ATP2B4 (BIND) [PMID 12763866]; ATP7A (IntAct/BioGRID/HPRD) [PMID 16051599]; CBY1 (IntAct/BioGRID) [PMID 27173435]; CEP128 (IntAct/BioGRID) [PMID 26638075]; CFTR (IntAct) [PMID 36012204]; DCTN1 (IntAct/BioGRID) [PMID 26638075]; DNAJC5 (BioGRID) [PMID 33957083]; DNMBP (IntAct/BioGRID) [PMID 32203420]; DVL2 (BioGRID) [PMID 36398662]; DYNC1LI1 (BioGRID) [PMID 28718761]; DYRK2 (IntAct) [PMID 32707033]; EGLN3 (IntAct/BioGRID) [PMID 26972000]; EPHA3 (IntAct/BioGRID) [PMID 35384245]; EPHA5 (IntAct/BioGRID) [PMID 35384245]; EPHA7 (IntAct/BioGRID) [PMID 35384245]; EPHB2 (IntAct/BioGRID) [PMID 35384245]; ESR2 (BioGRID) [PMID 29509190]; FGFR1 (IntAct/BioGRID) [PMID 35384245]; FGFR4 (IntAct/BioGRID) [PMID 35384245]; FLII (BioGRID) [PMID 33961781]; FOXA1 (BioGRID) [PMID 30572598]; GINM1 (IntAct/BioGRID) [PMID 26186194, 28514442, 33961781]; HDLBP (BioGRID) [PMID 36244648].
PDZD11 interacts with LATS2 (BioGRID) [PMID 24255178]; MAGI2 (IntAct/BioGRID) [PMID 32296183]; MAP4 (BioGRID) [PMID 35271311]; MAP4K2 (BioGRID) [PMID 32640226]; MDC1 (BioGRID) [PMID 22990118]; MRFAP1L1 (BioGRID) [PMID 33961781]; MYC (BioGRID) [PMID 35013218]; NINL (IntAct/BioGRID) [PMID 26638075]; NTRK3 (IntAct/BioGRID) [PMID 35384245]; OVOL2 (BioGRID) [PMID 35896951]; PLEKHA4 (BioGRID) [PMID 31091453]; PLEKHA5 (IntAct/BioGRID) [PMID 25416956, 32296183, 35952650]; PNMA2 (BioGRID) [PMID 33961781]; POLR1C (BioGRID) [PMID 35271311]; POU3F1 (BioGRID) [PMID 33961781]; PSMB3 (BioGRID) [PMID 35271311]; RAB3IP (IntAct/BioGRID) [PMID 27173435]; RAC1 (BioGRID) [PMID 31871319]; RAC2 (BioGRID) [PMID 31871319]; RAC3 (BioGRID) [PMID 31871319]; RAF1 (BioGRID) [PMID 36244648]; RC3H2 (BioGRID) [PMID 30209976]; RHOF (BioGRID) [PMID 31871319]; RHOJ (BioGRID) [PMID 31871319]; RND3 (BioGRID) [PMID 31871319].
PDZD11 interacts with SERF2 (BioGRID) [PMID 33961781]; SFN (IntAct) [PMID 15778465]; SIGMAR1 (IntAct/BioGRID) [PMID 21988832]; SLC5A6 (IntAct) [PMID 21183659]; SOWAHB (BioGRID) [PMID 33961781]; SPICE1 (IntAct/BioGRID) [PMID 26638075]; SUMO1 (BioGRID) [PMID 33961781]; TGM5 (IntAct/BioGRID) [PMID 28514442, 33961781]; TMEM17 (IntAct/BioGRID) [PMID 26638075]; TSPAN33 (IntAct/BioGRID) [PMID 26186194, 28514442, 33961781]; YWHAE (BioGRID) [PMID 17979178, 35271311]; YWHAG (BioGRID) [PMID 35271311]; YWHAH (IntAct) [PMID 17979178]; YWHAZ (BioGRID) [PMID 35271311]; ZRANB1 (BioGRID) [PMID 35944360].
PDZD11 is in a complex with NECTIN1 (CORUM) [PMID 27044745]; NECTIN3 (CORUM) [PMID 27044745]; PLEKHA7 (CORUM) [PMID 27044745].